# YES1 (YES proto-oncogene 1, Src family tyrosine kinase)

Organism: Homo sapiens
Source: KEA3, GTEx.coexp library
Content: genes co-expressed with the kinase across GTEx samples

Co-expressed genes (300):
ABCE1, ACBD3, ACER2, ACO1, ADAMTS12, ADAMTS9, ADGRF5, ADGRL4, ADIPOR2, AFDN, AGTR1, AIDA, AMMECR1L, ANGPTL4, ANO2, ANXA2, ANXA5, APOL6, APOLD1, ARF4, ARHGAP18, ARHGAP29, ARHGEF15, ARL13B, ARL5B,
ASPH, ATP13A3, BCL6B, BDKRB2, BMP6, BTNL9, BZW1, CAPN2, CASP7, CAV1, CAV2, CAVIN2, CCDC50, CCNC, CCNYL1, CD2AP, CD300LG, CD36, CD59, CD93, CDC42EP1, CDH5, CEMIP2, CLDN5, CLEC1A,
CLINT1, CMPK1, CMTM8, CNN3, CPM, CPNE8, CRK, CSNK1G3, CTNND1, CTSL, CTTNBP2NL, CYYR1, DAB2, DCBLD1, DDX21, DDX3X, DERA, DHX15, DIMT1, DIPK2B, DLC1, DLL4, DNAJC1, DOCK6, DPY19L4,
DTD2, ECHDC1, ECSCR, EDNRB, EFCAB14, EFNB2, EHD4, EIF2S2, EIF4A1, ELK3, ELOA, EMCN, ENPP2, EPB41L4A, ETS1, F2RL3, FABP4, FAM241A, FAM89A, FAM91A1, FGD5, FLT1, FNBP1L, FNDC3B, FZD6,
G3BP1, GABPA, GARRE1, GART, GDI2, GNG11, GNG12, GNL3, GNPNAT1, GOLGA5, GPR4, GXYLT1, HBEGF, HIF1A, HNRNPF, HTR1F, HYCC1, IL15RA, IL1R1, IL6ST, INHBB, ITPRIPL2, KANK3, KDELR2, LDB2,
LEPROT, LINC02237, LIPE-AS1, LMAN1, LRATD2, LRRC32, LRRC59, LRRC8C, LTBR, MAGT1, MAN1A1, MANEA, MDFIC, MET, MFAP3, MGST1, MMRN2, MTMR12, MYCT1, MYO1B, NCK1, NCKAP5, NECTIN2, NIP7, NMD3,
NOSTRIN, NOTCH4, NRAS, NRP1, NUDCD1, ODR4, OSMR, OSTC, PAK2, PALM2AKAP2, PCAT19, PDCL, PDE8A, PDGFB, PDS5A, PGRMC2, PHLDA1, PICALM, PIK3C2A, PLEKHG1, PLOD2, PLSCR1, PML, PMM2, PPARG,
PPIL4, PPP1R15B, PRELID3B, PRKAA1, PRPF40A, PRRC1, PTPN12, PTPRB, PTPRM, PUM3, PXDN, RAB13, RAB1A, RABGGTB, RALA, RAP1B, RAPH1, RASIP1, RBBP8, RBM17, RBM3, RBM7, RBMS2, RBP7, RIN2,
ROBO4, S1PR1, SAR1A, SASH1, SAV1, SDE2, SEC11A, SEC63, SELENOF, SELENON, SEMA3G, SEPTIN10, SEPTIN11, SEPTIN2, SH2D4A, SH3BP4, SH3RF1, SHC1, SHE, SHROOM4, SLC25A24, SLC25A43, SLC30A5, SLC30A7, SLC38A2,
SLC66A1LP, SLC71A1, SMAD2, SMIM15, SNX6, SNX9, SOX7, SPAAR, SPRED2, SPRY1, SPTLC1, SRGAP1, SRP72, SRPX, SRPX2, STAU1, STEAP1, STOM, SURF4, SWAP70, SYNCRIP, SYPL1, TAF1B, TAF1D, TAF2,
TBC1D15, TCF12, TEK, TFG, TFPI, TGFBR2, TGIF1, TIE1, TJP2, TLCD2, TLR3, TM4SF1, TM4SF18, TM9SF3, TMCO1, TMED2, TMED7, TMEM123, TMEM135, TMEM165, TMEM255B, TMOD3, TMX1, TNFAIP1, TNFRSF10A,
TNFRSF10B, TOP1, TPM4, TRAM1, TVP23B, TWF1, UAP1, UBE2D3, UBXN4, UFM1, UGCG, UGDH, ULBP3, VEGFC, VKORC1L1, VWF, WWC2, XPOT, YIPF5, ZDHHC9, ZHX1, ZNF22, ZNF621, ZNF670-ZNF695, ZNF697
